Cell type: Microglial cell, Meninge
Species: Mus musculus
Database: CellMarker 2.0
Cell Ontology: CL:0000129
Papers: Bcl6 controls meningeal Th17-B cell interaction in murine neuroinflammation. Proceedings of the National Academy of Sciences of the United States of America 2021 (PMID 34479995)
Tissue: Meninge
Condition: normal

Marker genes (2):
- Hexb (hexosaminidase B): experiment (PMID 34479995)
- Tmem119 (transmembrane protein 119): experiment (PMID 34479995)
